GO term: nucleolus
Species: Schizosaccharomyces pombe
Database: Gene Ontology annotations
Description: A small, dense body one or more of which are present in the nucleus of eukaryotic cells. It is rich in RNA and protein, is not bounded by a limiting membrane, and is not seen during mitosis. Its prime function is the transcription of the nucleolar DNA into 45S ribosomal-precursor RNA, the processing of this RNA into 5.8S, 18S, and 28S components of ribosomal RNA, and the association of these components with 5S RNA and proteins synthesized outside the nucleolus. This association results in the formation of ribonucleoprotein precursors; these pass into the cytoplasm and mature into the 40S and 60S subunits of the ribosome.
Identifier: GO:0005730
Parent terms: is a intracellular membraneless organelle; part of nuclear lumen
Child terms with annotated genes: RNA polymerase I transcription regulator complex (8); dense fibrillar component (1); nucleolar ribonuclease P complex (11); RNA polymerase I complex (14); nucleolar chromatin (12); box H/ACA snoRNP complex (4); small-subunit processome (48); Pwp2p-containing subcomplex of 90S preribosome (5); t-UTP complex (5); UTP-C complex (5); Mpp10 complex (3); eNoSc complex (1); PeBoW complex (3)
Aspect: cellular component
Evidence codes: HDA high-throughput direct assay; IBA biological aspect of ancestor; IDA direct assay; IEA electronic annotation; ISO sequence orthology; ISS sequence or structural similarity

Genes annotated directly (257):
- rrp8: is active in, HDA PMID:16823372 | located in, IEA
- rps7: is active in, HDA PMID:16823372 | located in, IEA
- rrp5: is active in, HDA PMID:16823372 | located in, IEA
- rpl1201: is active in, HDA PMID:16823372 | located in, IEA
- top1: is active in, HDA PMID:16823372; IBA
- rad21: is active in, IDA (existence overlaps meiotic cell cycle phase) PMID:12748297
- mrt4: is active in, HDA PMID:16823372; IBA | located in, IEA
- rsa3: is active in, ISO PMID:21270388 | located in, IEA
- rcm1: is active in, HDA PMID:16823372; IBA | located in, IEA
- mrd1: is active in, HDA PMID:16823372; IBA
- imp4: is active in, HDA PMID:16823372; IBA | located in, IEA
- bms1 (GTP-binding protein Bms1): is active in, HDA PMID:16823372; IBA | located in, ISS; IEA
- utp7: is active in, HDA PMID:16823372 | located in, IEA
- utp14: is active in, HDA PMID:16823372 | located in, IEA
- rrp17: is active in, HDA PMID:16823372; IBA | located in, IEA
- SPOM_SPAC630.06C: is active in, HDA PMID:16823372 | located in, IEA
- utp24: is active in, HDA PMID:16823372 | located in, IEA
- rpb10: is active in, HDA PMID:16823372
- SPOM_SPAC2C4.08: is active in, HDA PMID:16823372 | located in, IEA
- rix7: is active in, IDA PMID:27667686 | located in, IEA
- rad3: is active in, IDA PMID:18180284
- rpf2: is active in, HDA PMID:16823372; IBA | located in, IEA
- rrp36 (rRNA processing protein Rrp36): is active in, HDA PMID:16823372; IBA | located in, IEA
- nuc1: is active in, IDA PMID:2537310 | located in, IEA
- rps2302: is active in, HDA PMID:16823372 | located in, IEA
- rpl1502: is active in, HDA PMID:16823372 | located in, IEA
- dbp10 (ATP-dependent RNA helicase Dbp10): is active in, HDA PMID:16823372; IBA | located in, IEA
- rpl702: is active in, HDA PMID:16823372 | located in, IEA
- mak5: is active in, HDA PMID:16823372; IBA | located in, IEA
- rnh1: is active in, HDA PMID:16823372
- rrp6: is active in, HDA PMID:16823372; IDA PMID:20512112; IBA | located in, IEA
- rmp1: is active in, HDA PMID:16823372 | located in, IEA
- dbp9: is active in, HDA PMID:16823372; IBA | located in, IEA
- srp14: is active in, HDA PMID:16823372
- pop7: is active in, HDA PMID:16823372 | located in, IEA
- tif51: is active in, HDA PMID:16823372
- rpl26: is active in, HDA PMID:16823372 | located in, IEA
- SPOM_SPAC683.02C: is active in, HDA PMID:16823372; IBA
- ddx27 (ATP-dependent RNA helicase DDX27): is active in, HDA PMID:16823372; IBA | located in, IEA
- nop58: is active in, HDA PMID:16823372 | located in, IEA
- SPOM_SPAC8F11.04: is active in, HDA PMID:16823372; IBA | located in, IEA
- noc1: is active in, HDA PMID:16823372
- rhp42: is active in, HDA PMID:16823372
- rps1901: is active in, HDA PMID:16823372 | located in, IEA
- rpl701: is active in, HDA PMID:16823372 | located in, IEA
- SPOM_SPBC1773.12: is active in, HDA PMID:16823372 | located in, IEA
- rps1401: is active in, HDA PMID:16823372 | located in, IEA
- rrs1: is active in, HDA PMID:16823372; IDA PMID:26122634; IBA | located in, IEA
- iws1: is active in, HDA PMID:16823372
- bag101: is active in, HDA PMID:16823372
- nop14: is active in, HDA PMID:16823372 | located in, ISS; IEA
- SPOM_SPAC1071.09C: is active in, HDA PMID:16823372 | located in, IEA
- mms1: is active in, HDA PMID:16823372
- cif1: is active in, HDA PMID:16823372; IDA PMID:19351719 | located in, IEA
- ubp16: is active in, HDA PMID:16823372; HDA PMID:20838651; IDA PMID:27151298
- tho4: is active in, HDA PMID:16823372
- pno1: is active in, IDA PMID:15116432 | located in, IEA
- pwp2: is active in, HDA PMID:16823372
- utp23: is active in, HDA PMID:16823372 | located in, IEA
- SPOM_SPAC607.02C: is active in, HDA PMID:16823372 | located in, IEA
- tsr401: is active in, HDA PMID:16823372 | located in, IEA
- rpl29: is active in, HDA PMID:16823372 | located in, IEA
- swc2: is active in, HDA PMID:16823372
- utp11: is active in, HDA PMID:16823372 | located in, IEA
- slx9 (ribosome biogenesis protein): is active in, HDA PMID:16823372 | located in, IEA
- cue2 (SMR domain-containing protein): is active in, HDA PMID:16823372 | located in, IEA
- rpc40: is active in, HDA PMID:16823372
- rrp14: is active in, HDA PMID:16823372; IBA | located in, IEA
- esf1 (pre-rRNA processing protein Esf1): is active in, HDA PMID:16823372 | located in, IEA
- dis3: is active in, IDA PMID:20512112 | located in, IEA
- cnp3: is active in, HDA PMID:16823372
- imp3: is active in, HDA PMID:16823372 | located in, IEA
- rev1: is active in, HDA PMID:16823372 | located in, IEA
- ubi2: is active in, HDA PMID:16823372 | located in, IEA
- utp3: is active in, HDA PMID:16823372 | located in, IEA
- nop10: is active in, HDA PMID:16823372 | located in, IEA
- lsk1: is active in, HDA PMID:16823372 | located in, IEA
- nop9: is active in, HDA PMID:16823372; IBA | located in, IEA
- rlp24: is active in, HDA PMID:16823372; IBA
- rrp15: is active in, HDA PMID:16823372 | located in, IEA
- gar1: is active in, IDA PMID:8502556 | located in, IEA
- dnt1: is active in, IDA PMID:17538026; IDA PMID:22809626 | located in, IEA
- nsk1: is active in, HDA PMID:16823372; IDA (existence overlaps mitotic interphase) PMID:21965289; IDA (existence overlaps mitotic interphase) PMID:22065639 | located in, IEA
- rpl3201: is active in, HDA PMID:16823372 | located in, IEA
- mug103: is active in, HDA PMID:16823372 | located in, IEA
- hmo1: is active in, IDA PMID:24021628
- nop52: is active in, HDA PMID:16823372 | located in, IEA
- alb1: is active in, HDA PMID:16823372 | located in, IEA
- brc1: is active in, IDA PMID:20094029
- rpl15: is active in, HDA PMID:16823372 | located in, IEA
- rpa49: is active in, HDA PMID:16823372 | located in, IEA
- nop8 (ribosome biogenesis protein Nop8): is active in, HDA PMID:16823372 | located in, IEA
- acr1: is active in, IDA PMID:18362178 | located in, IEA
- fml2: is active in, HDA PMID:16823372 | located in, IEA
- csm1: is active in, IDA (existence overlaps meiotic cell cycle phase; existence overlaps mitotic cell cycle phase) PMID:17627824; IDA (existence overlaps mitotic G1 phase) PMID:19758558; IDA (existence overlaps mitotic metaphase) PMID:19758558; IDA (existence overlaps mitotic interphase) PMID:19758558; 1 more | located in, IEA
- nbl1: is active in, IDA (existence overlaps mitotic interphase) PMID:19570910
- rps1402: is active in, HDA PMID:16823372 | located in, IEA
- snu13: is active in, HDA PMID:16823372 | located in, IEA
- utp16: is active in, HDA PMID:16823372 | located in, IEA
- tfa2: is active in, HDA PMID:16823372
- trm13: is active in, HDA PMID:16823372 | located in, IEA
- SPOM_SPCC306.07C (U3 snoRNP-associated Cic1/Utp30 family protein): is active in, HDA PMID:16823372; IBA | located in, IEA
- bmt5: is active in, HDA PMID:16823372 | located in, IEA
- rlp7: is active in, HDA PMID:16823372 | located in, IEA
- sdo1: is active in, HDA PMID:16823372
- SPOM_SPCC5E4.10C: is active in, HDA PMID:16823372 | located in, IEA
- fyv7: is active in, HDA PMID:16823372 | located in, IEA
- ebp2: is active in, HDA PMID:16823372; IBA | located in, IEA
- cka1: is active in, HDA PMID:16823372; IDA PMID:23462181 | located in, IEA
- rrp3: is active in, ISS | located in, IEA
- mex67: is active in, IDA (existence overlaps cellular response to heat) PMID:15840944; IDA (existence overlaps cellular response to salt stress) PMID:15840944
- set11: is active in, IDA PMID:18195021 | located in, IEA
- ddb1: is active in, IDA PMID:12181326
- rpl2801: is active in, HDA PMID:16823372 | located in, IEA
- rpl3402: is active in, HDA PMID:16823372 | located in, IEA
- swi2: is active in, HDA PMID:16823372
- cnd1: is active in, IDA (existence overlaps mitotic M phase) PMID:18362178
- noc202: is active in, HDA PMID:16823372; IBA | located in, IEA
- bmt2: is active in, HDA PMID:16823372; IBA | located in, IEA
- mpp10: is active in, HDA PMID:16823372 | located in, IEA
- rrp9: is active in, HDA PMID:16823372
- rex4: is active in, HDA PMID:16823372
- ure6: is active in, HDA PMID:16823372
- nop56: is active in, HDA PMID:16823372 | located in, IEA
- nhp2: is active in, IDA PMID:10502409; HDA PMID:16823372 | located in, IEA
- dsh1: is active in, HDA PMID:16823372
- ubi5: is active in, HDA PMID:16823372 | located in, IEA
- rps2402: is active in, HDA PMID:16823372 | located in, IEA
- rpa12: is active in, HDA PMID:16823372 | located in, IEA
- utp22: is active in, HDA PMID:16823372 | located in, IEA
- srk1 (MAPK-activated protein kinase Srk1): is active in, IDA PMID:15629716 | located in, IEA
- SPOM_SPAC1705.02: is active in, HDA PMID:16823372 | located in, IEA
- fib1: is active in, HDA PMID:16823372 | located in, IEA
- cut14: is active in, IDA PMID:18362178
- hst4: is active in, IDA PMID:10512858 | located in, IEA
- SPOM_SPBC365.04C: is active in, HDA PMID:16823372; IBA | located in, IEA
- wbp4: is active in, HDA PMID:16823372 | located in, IEA
- rrp16: is active in, IBA | located in, ISS; IEA
- pfh1: is active in, IDA PMID:18725402 | located in, IEA
- rpl22: is active in, HDA PMID:16823372 | located in, IEA
- ker1: is active in, IDA PMID:15647272; HDA PMID:16823372 | located in, IEA
- dhx37: is active in, HDA PMID:16823372; IBA | located in, IEA
- rpl2002: is active in, HDA PMID:16823372 | located in, IEA
- has1: is active in, HDA PMID:16823372; IBA | located in, IEA
- pop100: is active in, HDA PMID:16823372 | located in, IEA
- stc1: is active in, HDA PMID:16823372 | located in, IEA
- rpl1603: is active in, HDA PMID:16823372 | located in, IEA
- clr3: is active in, IDA PMID:11884604
- brx1 (ribosome biogenesis protein brx1): is active in, HDA PMID:16823372; IBA | located in, IEA
- dbp7: is active in, HDA PMID:16823372 | located in, IEA
- mug27: is active in, HDA PMID:16823372 | located in, IEA
- mbf1: is active in, HDA PMID:16823372
- llp1: is active in, HDA PMID:16823372 | located in, IEA
- eta2: is active in, HDA PMID:16823372
- frg1: is active in, HDA PMID:16823372; IBA | located in, IEA
- esf2: is active in, HDA PMID:16823372; IBA | located in, IEA
- pwp1: is active in, HDA PMID:16823372 | located in, IEA
- mis3: is active in, IDA PMID:10947840; HDA PMID:16823372 | located in, IEA
- gar2: is active in, HDA PMID:16823372; IDA (existence overlaps mitotic cell cycle) PMID:29899117; IDA PMID:7596817; IDA PMID:9211982 | located in, IEA
- rrn5 (RNA polymerase I upstream activation factor complex subunit Rrn5): is active in, HDA PMID:10759889; HDA PMID:16823372; IDA PMID:17538026 | located in, IEA
- trm8: is active in, HDA PMID:16823372
- rpl35: is active in, HDA PMID:16823372 | located in, IEA
- saf1: is active in, HDA PMID:16823372 | located in, IEA
- nan1: is active in, HDA PMID:16823372; IBA | located in, IEA
- nop12: is active in, HDA PMID:16823372; IBA | located in, IEA
- pxr1: is active in, ISS | located in, IEA
- rpl6: is active in, HDA PMID:16823372 | located in, IEA
- SPOM_SPAPB1E7.01C: is active in, HDA PMID:16823372 | located in, IEA
- pop4: is active in, HDA PMID:16823372 | located in, IEA
- sgd1: is active in, HDA PMID:16823372; IBA | located in, IEA
- ani1: is active in, HDA PMID:16823372; IBA | located in, IEA
- sda1: is active in, HDA PMID:16823372; IBA | located in, ISS; IEA
- nop16 (ribosome biogenesis protein Nop16): is active in, HDA PMID:16823372; IBA | located in, IEA
- srp21: is active in, HDA PMID:16823372
- trm10: is active in, HDA PMID:16823372
- rnp24: is active in, HDA PMID:16823372
- cdh1: is active in, HDA PMID:16823372
- noc3: is active in, HDA PMID:16823372; IBA | located in, IEA
- acl4: is active in, HDA PMID:16823372 | located in, IEA
- cdc13: is active in, IDA PMID:8688826
- utp20: is active in, HDA PMID:16823372 | located in, IEA
- imp1: is active in, IDA PMID:12237855; IDA PMID:15116432 | located in, IEA
- bud22: is active in, HDA PMID:16823372 | located in, IEA
- pol5: is active in, HDA PMID:16823372; IBA | located in, IEA
- SPOM_SPAC144.01: is active in, HDA PMID:16823372 | located in, IEA
- spb4: is active in, HDA PMID:16823372; IBA | located in, IEA
- rsa1: is active in, HDA PMID:16823372 | located in, IEA
- pab2: is active in, IDA PMID:20512112
- efg1: is active in, HDA PMID:16823372; IBA | located in, IEA
- grn1: is active in, IDA PMID:16251348; HDA PMID:16823372; IBA | located in, IEA
- rps2802: is active in, IDA PMID:18820293
- fcf2: is active in, HDA PMID:16823372; IBA | located in, IEA
- rps5: is active in, HDA PMID:16823372 | located in, IEA
- byr3: is active in, HDA PMID:16823372
- SPOM_SPCC24B10.18: is active in, HDA PMID:16823372
- meu6 (pleckstrin homology domain protein Meu6): is active in, HDA PMID:16823372
- nog1: is active in, HDA PMID:16823372; IBA | located in, IEA
- rpf1: is active in, HDA PMID:16823372; IBA
- faf1: is active in, HDA PMID:16823372; IBA
- cwf23: is active in, HDA PMID:16823372
- cti1 (Cut3-interacting exosome subunit Cti1): is active in, IDA PMID:15148393; IBA
- klf1: is active in, IDA (existence overlaps single-celled organism vegetative growth phase) PMID:24167631
- cid14 (TRAMP complex poly(A) polymerase subunit Cid14): is active in, IDA PMID:16478992; IBA | located in, IEA
- lig4: is active in, IDA PMID:24847916
- spt2: is active in, HDA PMID:16823372; IBA
- usp102: is active in, HDA PMID:16823372 | located in, IEA
- wdr55: is active in, HDA PMID:16823372 | located in, IEA
- clp1: is active in, IDA (existence overlaps mitotic interphase) PMID:11448769; IDA (existence overlaps mitotic interphase) PMID:16085489; IDA (existence overlaps mitotic interphase) PMID:18951025; IDA PMID:22918952; 1 more | located in, IEA
- wdr74: is active in, IDA PMID:27667686; IBA | located in, IEA
- nip7: is active in, HDA PMID:16823372; IBA | located in, IEA
- mpp6: is active in, HDA PMID:16823372; IBA
- dbp3: is active in, HDA PMID:16823372; IBA | located in, IEA
- sac32: is active in, HDA PMID:16823372 | located in, IEA
- pnk1: is active in, HDA PMID:16823372
- rrp7: is active in, HDA PMID:16823372 | located in, IEA
- upf3: is active in, HDA PMID:16823372; IBA | located in, IEA
- SPOM_SPBP35G2.04C (uncharacterized protein): is active in, HDA PMID:16823372 | located in, IEA
- rpl1602: is active in, HDA PMID:16823372 | located in, IEA
- prh1: is active in, HDA PMID:16823372; IBA | located in, IEA
- rrp1402: is active in, HDA PMID:16823372; IBA | located in, IEA
- utp15: is active in, HDA PMID:16823372; IBA | located in, IEA
- SPOM_SPAC1B9.03C: is active in, HDA PMID:16823372
- sof1: is active in, HDA PMID:16823372 | located in, IEA
- rrp43: is active in, HDA PMID:16823372 | located in, IEA
- SPOM_SPAC13G7.09C: is active in, HDA PMID:16823372
- SPOM_SPCC1827.05C: is active in, HDA PMID:16823372; IBA | located in, IEA
- mde4: is active in, IDA (existence overlaps meiotic cell cycle phase; existence overlaps mitotic cell cycle phase) PMID:17627824
- hus1: is active in, HDA PMID:16823372 | located in, IEA
- puf6: is active in, HDA PMID:16823372; IDA PMID:32071154; IBA | located in, IEA
- rpl902: is active in, HDA PMID:16823372 | located in, IEA
- srp40: is active in, HDA PMID:16823372; IBA | located in, IEA
- ppp1 (pescadillo-family ribosome biogenesis protein): is active in, HDA PMID:16823372; IDA PMID:27667686 | located in, IEA
- SPOM_SPCC126.11C: is active in, HDA PMID:16823372 | located in, IEA
- fml1 (ATP-dependent 3' to 5' DNA helicase): is active in, HDA PMID:16823372 | located in, IEA
- rpa43 (DNA-directed RNA polymerase I subunit Rpa43): is active in, HDA PMID:16823372 | located in, IEA
- rps1502: is active in, HDA PMID:16823372 | located in, IEA
- rps23: is active in, HDA PMID:16823372 | located in, IEA
- dbp8: is active in, HDA PMID:16823372 | located in, IEA
- tma23: is active in, HDA PMID:16823372 | located in, IEA
- rqh1 (RecQ type DNA helicase Rqh1): is active in, IDA (existence overlaps mitotic G2 phase) PMID:12023299; IDA PMID:12724426
- rps1501: is active in, HDA PMID:16823372 | located in, IEA
- erb1: is active in, HDA PMID:16823372 | located in, IEA
- rpc10: is active in, HDA PMID:16823372
- SPOM_SPBC1271.03C: is active in, HDA PMID:16823372
- dbp2: is active in, HDA PMID:16823372
- bud20: is active in, HDA PMID:16823372 | located in, IEA
- rif1: is active in, HDA PMID:16823372
- kin17: is active in, HDA PMID:16823372 | located in, IEA
- nat10: is active in, HDA PMID:16823372 | located in, IEA
- ani2: is active in, HDA PMID:16823372
- nop4: is active in, HDA PMID:16823372 | located in, IEA
- rpl35A02 (60S ribosomal protein eL33): is active in, HDA PMID:16823372 | located in, IEA
- cgr1: is active in, HDA PMID:16823372 | located in, IEA
- rps402: is active in, HDA PMID:16823372 | located in, IEA
- ytm1: is active in, IDA PMID:27667686 | located in, IEA
- sds21 (serine/threonine protein phosphatase PP1 catalytic subunit Sds21): is active in, HDA PMID:16823372; IDA PMID:17895368
- noc201: is active in, HDA PMID:16823372; IBA | located in, IEA

Genes annotated directly: located in, IEA (32):
tif6, utp6, rpa34, cbf5, rad2, rfc1, slx4, rrp40, nob1, hca4, utp21, srp68, rcl1, mra1, utp25, srp72, grc3, bfr2, rpb9, fma1, rrp45, rpa2, enp2, rrn7, rpc11,
mdn1, utp10, slx1, utp4, rrn10, utp18, rrp42

Genes annotated directly: is active in, IBA | located in, IEA (17):
- rsa4 (ribosome biogenesis protein Rsa4)
- utp5 (U3 snoRNP-associated protein Utp5)
- spb1 (rRNA methyltransferase Spb1)
- kri1 (krr family protein)
- fal1 (ATP-dependent RNA helicase)
- rrp46 (exosome subunit Rrp46)
- rrb1 (WD repeat-containing protein Rrb1)
- tsr1 (ribosome biogenesis protein Tsr1)
- utp13 (U3 snoRNP-associated protein Utp13)
- nog2 (ribosome export GTPase)
- mtr3 (exosome complex component mtr3)
- lsm6 (U6 snRNP-associated protein Lsm6)
- nsa2 (ribosome biogenesis protein nsa2)
- bud23 (S-adenosylmethionine-dependent methyltransferase)
- nop2 (RNA methyltransferase Nop2)
- urb2 (ribosome biogenesis protein Urb2)
- rrp41 (exosome 3'-5' phosphorolytic exoribonuclease Rrp41)

Genes annotated directly: is active in, ISO (9):
loc1 lsm4 mtl1 mtr4 pac1 ski2 SPOM_SPBC8D2.16C tgs1 tit1

Genes annotated directly: is active in, IBA (12):
- enp1 (bystin family U3 and U14 snoRNA associated protein)
- mak16 (nuclear HMG-like acidic protein Mak16)
- mrh5 (RNA helicase)
- pop5 (Rnase P/MRP subunit Pop5)
- rrp12 (ribosome biogenesis protein Rrp12)
- sce3 (translation initiation factor)
- skb15 (p21-activated protein kinase inhibitor Skb15)
- SPOM_SPAC1F12.06C (DNA repair endonuclease)
- SPOM_SPAC31G5.21 (FAM32A family protein)
- SPOM_SPBC215.06C (LYHRT family protein)
- urb1 (ribosome biogenesis protein Urb1)
- utp502 (ribonucleoprotein complex protein Utp502)

Genes annotated directly: is active in, ISO | located in, IEA (5):
air1, csl4, dbp6, rok1, SPOM_SPCC23B6.02C

Genes annotated directly: is active in, ISS (4):
lsm2, lsm3, lsm5, shq1

Shown not to apply (12):
- alp13 (Clr6 histone deacetylase complex, chromodomain subunit Alp13/Eaf3): is active in, IDA PMID:12773392
- clr6 (class 1 histone deacetylase Clr6): is active in, IDA PMID:12773392
- ofd2 (2-oxoglutarate-Fe(2+) oxygenase superfamily protein Ofd2): is active in, IDA PMID:21949882
- pfs2 (mRNA cleavage and polyadenylation specificity factor complex, WD repeat protein Pfs2): is active in, IDA PMID:15743824
- pof6 (exocyst complex subunit Exo5-like, F-box protein Pof6): is active in, IDA PMID:12511573
- prw1 (histone chaperone, Clr6 and Rpd3L complex subunit Prw1): is active in, IDA PMID:12773392
- pst2 (Clr6 histone deacetylase complex subunit Pst2): is active in, IDA PMID:12773392
- tfg3 (TFIID, TFIIF, Ino80, SWI/SNF, and NuA4 complex YEATS family subunit Tfg3): is active in, IDA PMID:15616156
- ubp14 (ubiquitin hydrolase Ubp14): is active in, HDA PMID:20838651
- ubp15 (ubiquitin hydrolase Ubp15): is active in, IDA PMID:27151298
- ubp6 (ubiquitin hydrolase Ubp6): is active in, HDA PMID:20838651
- ubp8 (SAGA complex ubiquitin Ubp8): is active in, HDA PMID:20838651

Further genes annotated to more specific terms (31):
ckb1 ckb2 dbl8 dip2 gad8 lcp5 leo1 mcm4 mip1 noc4 pop23 pop6 pop8 rpb5 rpb6 rpb8 rpc19 rpp1 rpp21 rpp40 rpr2 rps13 rps2 rrn11 rrn6
SPOM_SPBC4.02C spp27 tbp1 tor1 tor2 utp8
